# neural precursor cell proliferation

Organism: Homo sapiens
Source: miEAA, miRPathDB GO Biological process mature

microRNAs (24):
hsa-miR-199a-5p, hsa-miR-590-5p, hsa-miR-378a-3p, hsa-miR-107, hsa-miR-133b, hsa-miR-34c-3p, hsa-miR-744-5p, hsa-miR-222-3p, hsa-miR-9-5p, hsa-miR-1471, hsa-miR-429, hsa-miR-223-3p, hsa-miR-101-3p, hsa-miR-31-5p, hsa-miR-155-5p, hsa-miR-200c-3p, hsa-miR-140-5p, hsa-miR-21-5p, hsa-miR-96-5p, hsa-miR-138-5p, hsa-miR-4761-3p, hsa-miR-10b-5p, hsa-miR-146a-5p, hsa-miR-200b-3p
